Pathway: Valine, leucine and isoleucine degradation
Species: Homo sapiens
Database: EHMN, ConsensusPathDB

Genes (49):
- ABAT (4-aminobutyrate aminotransferase)
- ACAA2 (acetyl-CoA acyltransferase 2)
- ACADL (acyl-CoA dehydrogenase long chain)
- ACADM (acyl-CoA dehydrogenase medium chain)
- ACADS (acyl-CoA dehydrogenase short chain)
- ACADSB (acyl-CoA dehydrogenase short/branched chain)
- ALDH1B1 (aldehyde dehydrogenase 1 family member B1)
- ALDH2 (aldehyde dehydrogenase 2 family member)
- ALDH3A1 (aldehyde dehydrogenase 3 family member A1)
- ALDH6A1 (aldehyde dehydrogenase 6 family member A1)
- ALDH7A1 (aldehyde dehydrogenase 7 family member A1)
- ALDH9A1 (aldehyde dehydrogenase 9 family member A1)
- AUH (AU RNA binding methylglutaconyl-CoA hydratase)
- BCAT1 (branched chain amino acid transaminase 1)
- BCAT2 (branched chain amino acid transaminase 2)
- BCKDHA (branched chain keto acid dehydrogenase E1 subunit alpha)
- BCKDHB (branched chain keto acid dehydrogenase E1 subunit beta)
- DBI (diazepam binding inhibitor, acyl-CoA binding protein)
- DLD (dihydrolipoamide dehydrogenase)
- ECHS1 (enoyl-CoA hydratase, short chain 1)
- EHHADH (enoyl-CoA hydratase and 3-hydroxyacyl CoA dehydrogenase)
- HADH (hydroxyacyl-CoA dehydrogenase)
- HADHA (hydroxyacyl-CoA dehydrogenase trifunctional multienzyme complex subunit alpha)
- HADHB (hydroxyacyl-CoA dehydrogenase trifunctional multienzyme complex subunit beta)
- HIBADH (3-hydroxyisobutyrate dehydrogenase)
- HIBCH (3-hydroxyisobutyryl-CoA hydrolase)
- HMGCL (3-hydroxy-3-methylglutaryl-CoA lyase)
- HSD17B10 (hydroxysteroid 17-beta dehydrogenase 10)
- HSD17B4 (hydroxysteroid 17-beta dehydrogenase 4)
- IARS2 (isoleucyl-tRNA synthetase 2, mitochondrial)
- IVD (isovaleryl-CoA dehydrogenase)
- LARS2 (leucyl-tRNA synthetase 2, mitochondrial)
- MCCC1 (methylcrotonyl-CoA carboxylase subunit 1)
- MCCC2 (methylcrotonyl-CoA carboxylase subunit 2)
- PCCA (propionyl-CoA carboxylase subunit alpha)
- PCCB (propionyl-CoA carboxylase subunit beta)
- SLC16A1 (solute carrier family 16 member 1)
- SLC38A1 (solute carrier family 38 member 1)
- SLC38A4 (solute carrier family 38 member 4)
- SLC3A2 (solute carrier family 3 member 2)
- SLC43A1 (solute carrier family 43 member 1)
- SLC43A2 (solute carrier family 43 member 2)
- SLC6A14 (solute carrier family 6 member 14)
- SLC7A1 (solute carrier family 7 member 1)
- SLC7A2 (solute carrier family 7 member 2)
- SLC7A3 (solute carrier family 7 member 3)
- SLC7A5 (solute carrier family 7 member 5)
- VARS1 (valyl-tRNA synthetase 1)
- VARS2 (valyl-tRNA synthetase 2, mitochondrial)
